muscle structure development (GO:0061061)
Homo sapiens, miEAA, GO Annotations indirect mature

microRNAs (171):
hsa-let-7i-5p, hsa-miR-6872-3p, hsa-miR-3170, hsa-let-7a-5p, hsa-miR-876-3p, hsa-miR-6879-5p, hsa-miR-1238-3p, hsa-miR-4710, hsa-miR-204-5p, hsa-miR-548t-5p, hsa-miR-6890-3p, hsa-miR-4427, hsa-miR-106a-5p, hsa-miR-15b-3p, hsa-miR-92a-3p, hsa-miR-6780b-5p, hsa-miR-5572, hsa-miR-513a-3p, hsa-miR-3663-5p, hsa-miR-607, hsa-miR-6778-3p, hsa-miR-6800-3p, hsa-miR-335-5p, hsa-miR-2682-5p, hsa-miR-4680-3p,
hsa-miR-1304-3p, hsa-miR-664b-3p, hsa-miR-3187-3p, hsa-miR-449c-5p, hsa-miR-4267, hsa-miR-6812-5p, hsa-miR-6791-3p, hsa-miR-4519, hsa-miR-4689, hsa-miR-4271, hsa-miR-4774-3p, hsa-miR-6821-3p, hsa-miR-222-3p, hsa-miR-3929, hsa-miR-98-5p, hsa-miR-4687-3p, hsa-miR-1470, hsa-miR-640, hsa-miR-378a-5p, hsa-miR-516a-3p, hsa-miR-4667-3p, hsa-miR-519d-3p, hsa-miR-323a-5p, hsa-miR-106b-5p, hsa-miR-4478,
hsa-miR-4725-3p, hsa-miR-193b-5p, hsa-miR-4638-5p, hsa-miR-4755-3p, hsa-miR-1247-3p, hsa-miR-3149, hsa-miR-24-3p, hsa-miR-3202, hsa-miR-1224-3p, hsa-miR-2116-3p, hsa-miR-6722-3p, hsa-miR-6858-5p, hsa-miR-5006-3p, hsa-miR-2278, hsa-miR-215-5p, hsa-miR-5196-5p, hsa-let-7e-5p, hsa-miR-4635, hsa-miR-581, hsa-miR-4453, hsa-miR-4763-3p, hsa-miR-9500, hsa-miR-7152-5p, hsa-miR-20a-5p, hsa-miR-218-5p,
hsa-miR-4755-5p, hsa-miR-17-5p, hsa-miR-1250-3p, hsa-miR-623, hsa-miR-4680-5p, hsa-miR-588, hsa-miR-544a, hsa-let-7c-5p, hsa-miR-6737-5p, hsa-miR-940, hsa-miR-6741-3p, hsa-miR-124-3p, hsa-miR-192-5p, hsa-miR-30a-5p, hsa-miR-205-3p, hsa-miR-1207-5p, hsa-miR-670-3p, hsa-miR-211-5p, hsa-miR-7158-3p, hsa-miR-3074-5p, hsa-miR-135b-3p, hsa-miR-4758-3p, hsa-miR-6747-3p, hsa-let-7g-5p, hsa-miR-3179,
hsa-miR-6829-3p, hsa-miR-504-5p, hsa-miR-8057, hsa-miR-6819-5p, hsa-miR-4772-3p, hsa-miR-6511a-5p, hsa-miR-6893-5p, hsa-miR-203b-3p, hsa-miR-4284, hsa-miR-4747-5p, hsa-miR-4538, hsa-miR-93-5p, hsa-miR-6836-5p, hsa-miR-6836-3p, hsa-miR-5587-5p, hsa-miR-4641, hsa-miR-4784, hsa-miR-34b-5p, hsa-miR-3662, hsa-miR-548s, hsa-miR-16-5p, hsa-let-7d-5p, hsa-miR-5187-3p, hsa-miR-371b-3p, hsa-miR-6131,
hsa-miR-433-3p, hsa-let-7b-5p, hsa-miR-4701-5p, hsa-miR-508-3p, hsa-miR-3615, hsa-miR-6132, hsa-miR-20b-5p, hsa-miR-129-5p, hsa-miR-132-3p, hsa-miR-1307-3p, hsa-miR-615-3p, hsa-miR-1-3p, hsa-miR-513c-3p, hsa-miR-484, hsa-miR-4500, hsa-miR-6790-3p, hsa-miR-3606-3p, hsa-miR-155-5p, hsa-miR-1910-3p, hsa-miR-4446-5p, hsa-miR-6783-5p, hsa-miR-4435, hsa-miR-6855-5p, hsa-miR-3152-5p, hsa-miR-7850-5p,
hsa-miR-526b-3p, hsa-miR-26b-5p, hsa-let-7f-5p, hsa-miR-320a-3p, hsa-miR-548az-5p, hsa-miR-193b-3p, hsa-miR-3150b-3p, hsa-miR-6079, hsa-miR-153-5p, hsa-miR-7162-5p, hsa-miR-516b-3p, hsa-miR-3650, hsa-miR-6832-3p, hsa-miR-4458, hsa-miR-4722-3p, hsa-miR-6727-3p, hsa-miR-6808-5p, hsa-miR-6813-3p, hsa-miR-1909-3p, hsa-miR-6806-5p, hsa-miR-133a-3p
